# Highly expressed in Neuroepithelial stem cell

Organism: Rattus norvegicus
Source: miEAA, Cellular miRNAome Highly expressed mature

microRNAs (7):
- rno-miR-101b-3p
- rno-miR-181a-5p
- rno-miR-19b-3p
- rno-miR-30a-5p
- rno-miR-486
- rno-miR-92a-3p
- rno-miR-92b-3p
